# mgea5

Organism: Homo sapiens
Source: Harmonizome dataset GeneRIF Biological Term Annotations
Set type: biological term
Association: gene-biological term associations from literature-supported statements describing functions of genes
Measurement: association by literature curation

meningioma expressed antigen 5 (hyaluronidase). The dynamic modification of cytoplasmic and nuclear proteins by O-linked N-acetylglucosamine (O-GlcNAc) addition and removal on serine and threonine residues is catalyzed by OGT (MIM 300255), which adds O-GlcNAc, and MGEA5, a glycosidase that removes O-GlcNAc modifications (Gao et al., 2001 [PubMed 11148210]).[supplied by OMIM, Mar 2008] (NCBI Entrez Gene Database, 10724)

Genes (3):
- OGA (O-GlcNAcase)
- OGT (O-linked N-acetylglucosamine (GlcNAc) transferase)
- TGFBR3 (transforming growth factor beta receptor 3)
